Organism: Homo sapiens
Source: GenCC gene-disease validity submissions

Genes (1):
- SIN3A (SIN3 transcription regulator family member A): strong (autosomal dominant, Ambry Genetics); strong (autosomal dominant, Labcorp Genetics (formerly Invitae)) PMID:22216833 PMID:26034137; strong (autosomal dominant, PanelApp Australia) PMID:27399968

Disease: chromosome 15q24 deletion syndrome
Identifier: MONDO:0013256
